Organism: Homo sapiens
Source: Rat Genome Database disease ontology annotations
Evidence codes: EXP inferred from experiment; IAGP association of genotype and phenotype

Genes annotated directly (1):
- PCYT1A (phosphate cytidylyltransferase 1A, choline): EXP from CTD; IAGP from OMIM; IAGP from ClinVar PMID:24387990; 2 more

Disease: spondylometaphyseal dysplasia with cone-rod dystrophy
A spondylometaphyseal dysplasia characterized by postnatal growth deficiency, profound short stature, rhizomelia with bowing of the lower extremities, platyspondyly with anterior vertebral protrusions, progressive metaphyseal irregularity and cupping with shortened tubular bones, and early-onset progressive visual impairment associated with a pigmentary maculopathy and electroretinographic evidence of cone-rod dysfunction that has material basis in homozygous or compound heterozygous mutation in the PCYT1A gene on chromosome 3q29.
Identifier: DOID:0112300
Synonyms: SMD-CRD; SMDCRD; spondylometaphyseal dysplasia-cone-rod dystrophy syndrome
Parent terms: is a autosomal recessive disease; is a spondylometaphyseal dysplasia; is a retinitis pigmentosa
